(1,4)-alpha-D-glucan 1-alpha-D-glucosylmutase activity
Pseudomonas aeruginosa PAO1, Gene Ontology annotations

Catalysis of the reaction: 4-[(1->4)-alpha-D-glucosyl](n-1)-D-glucose = 1-alpha-D-[(1->4)-alpha-D-glucosyl](n-1)-alpha-D-glucopyranoside.

Identifier: GO:0047470
Parent terms: is a intramolecular transferase activity
Aspect: molecular function
Evidence codes: IBA biological aspect of ancestor

Genes annotated directly (1):
- PA2162 (malto-oligosyltrehalose synthase): enables, IBA
